# PMC7326039-Table 3.XLSX-PI3K-AKT-Gene AKT1

Organism: Homo sapiens
Source: Enrichr library Rummagene kinases
Set type: gene sets mined from supplementary tables of open-access papers
Resource: https://rummagene.com/

Genes (20):
MAPK10, STAT2, RAF1, RIPK1, RIT1, PDK1, ACACA, ACTR3, TIAM1, MAPK1, GSK3B, PIKFYVE, MAPKAP1, PIK3R3, PPP2R1B, MAPK9, SMAD2, MAPK8, ATF1, VAV3

Study: PMC7326039
